GO term: metanephric nephron tubule development
Species: Canis lupus familiaris
Database: Gene Ontology annotations
Description: The progression of a metanephric nephron tubule over time, from its initial formation to the mature structure. A metanephric nephron tubule is an epithelial tube that is part of the metanephric nephron, the functional part of the metanephros.
Identifier: GO:0072234
Parent terms: is a nephron tubule development; is a metanephric tubule development; is a metanephric nephron epithelium development
Child terms with annotated genes: metanephric ascending thin limb development (2); metanephric distal convoluted tubule development (3); metanephric proximal convoluted tubule development (1); metanephric proximal straight tubule development (1); metanephric thick ascending limb development (1); metanephric distal tubule development (4); metanephric loop of Henle development (3); metanephric proximal tubule development (1); metanephric nephron tubule morphogenesis (4); metanephric connecting tubule development (1)
Aspect: biological process
Evidence codes: IEA electronic annotation; ISS sequence or structural similarity

Genes annotated directly (2):
- PAX8 (paired box 8): involved in, ISS
- OSR1 (odd-skipped related transcription factor 1): involved in, IEA

Further genes annotated to more specific terms (7):
POU3F3, PKD2, CALB1, SOX9, LGR4, AQP1, HES5
